HDAC1 (histone deacetylase 1) (part 1 of 8)
Homo sapiens, GTRD 20.06

Method: at least one ChIP-seq meta-cluster of the factor in the promoter, -1000 to +100 bp from the transcription start site

Bound genes (22781):
7SK, A1BG, A1BG-AS1, A2M-AS1, A2ML1, AAAS, AACS, AADACL3, AADACL4, AADACP1, AADAT, AAGAB, AAK1, AAMDC, AAMP, AANAT, AAR2, AARD, AARS2, AARSD1, AASDH, AASDHPPT, AASS, AATBC, AATF,
ABALON, ABAT, ABCA1, ABCA11P, ABCA15P, ABCA17P, ABCA2, ABCA3, ABCA4, ABCA5, ABCA7, ABCA8, ABCB1, ABCB10, ABCB6, ABCB7, ABCB8, ABCB9, ABCC1, ABCC10, ABCC11, ABCC12, ABCC13, ABCC3, ABCC4,
ABCC5, ABCC5-AS1, ABCC8, ABCC9, ABCD1, ABCD2, ABCD3, ABCD4, ABCE1, ABCF1, ABCF2, ABCF3, ABCG1, ABCG2, ABCG4, ABHD1, ABHD10, ABHD11, ABHD12, ABHD13, ABHD14A, ABHD14A-ACY1, ABHD14B, ABHD15, ABHD16A,
ABHD17A, ABHD17B, ABHD17C, ABHD18, ABHD2, ABHD3, ABHD4, ABHD5, ABHD6, ABHD8, ABI1, ABI2, ABI3, ABI3BP, ABITRAM, ABL1, ABL2, ABLIM1, ABLIM2, ABLIM3, ABO, ABR, ABRA, ABRACL, ABRAXAS1,
ABRAXAS2, ABT1, ABTB1, ABTB2, ABTB3, AC000035.1, AC000067.1, AC000068.3, AC000403.1, AC001226.1, AC002128.1, AC002310.2, AC002310.4, AC002375.1, AC002401.3, AC002456.1, AC002470.1, AC003101.2, AC003102.1, AC003965.2, AC003986.1, AC003988.1, AC003991.1, AC004053.1, AC004069.1,
AC004156.1, AC004160.1, AC004223.2, AC004233.1, AC004233.2, AC004233.3, AC004241.3, AC004241.4, AC004257.1, AC004263.1, AC004466.2, AC004471.1, AC004522.3, AC004584.1, AC004637.1, AC004702.1, AC004771.3, AC004771.4, AC004803.1, AC004817.3, AC004825.2, AC004832.4, AC004839.2, AC004854.2, AC004869.2,
AC004895.1, AC004908.2, AC005013.1, AC005034.5, AC005041.3, AC005042.2, AC005082.1, AC005096.1, AC005154.3, AC005180.1, AC005224.1, AC005229.4, AC005256.1, AC005280.1, AC005288.1, AC005304.1, AC005323.2, AC005324.5, AC005330.1, AC005332.1, AC005332.4, AC005342.1, AC005342.2, AC005355.1, AC005381.1,
AC005393.1, AC005482.1, AC005486.1, AC005520.3, AC005520.5, AC005523.1, AC005540.1, AC005546.1, AC005562.1, AC005597.1, AC005606.1, AC005606.2, AC005614.1, AC005618.1, AC005625.1, AC005696.1, AC005736.2, AC005740.4, AC005746.2, AC005757.1, AC005759.1, AC005774.2, AC005779.2, AC005785.1, AC005786.2,
AC005828.3, AC005828.4, AC005837.4, AC005845.1, AC005901.1, AC005920.1, AC005920.3, AC005972.1, AC005972.3, AC006017.1, AC006026.3, AC006076.1, AC006116.9, AC006205.1, AC006213.2, AC006238.1, AC006299.1, AC006449.2, AC006449.6, AC006460.1, AC006482.1, AC006483.2, AC006504.7, AC006511.4, AC007014.1,
AC007014.2, AC007029.1, AC007036.3, AC007100.1, AC007250.1, AC007326.2, AC007375.3, AC007405.2, AC007405.3, AC007423.1, AC007448.3, AC007493.2, AC007513.1, AC007563.2, AC007566.1, AC007601.2, AC007637.1, AC007663.3, AC007663.4, AC007686.3, AC007728.3, AC007834.1, AC007849.1, AC007861.2, AC007881.3,
AC007950.2, AC007953.1, AC007991.2, AC007991.3, AC008026.3, AC008060.2, AC008115.1, AC008115.3, AC008147.2, AC008154.2, AC008280.3, AC008403.3, AC008406.3, AC008438.2, AC008440.3, AC008443.3, AC008443.4, AC008494.3, AC008522.1, AC008543.5, AC008572.1, AC008592.2, AC008608.2, AC008622.2, AC008632.1,
AC008641.1, AC008652.1, AC008655.1, AC008655.2, AC008667.1, AC008667.3, AC008667.4, AC008676.1, AC008686.1, AC008687.2, AC008700.1, AC008734.2, AC008735.1, AC008735.2, AC008738.1, AC008738.2, AC008738.5, AC008750.5, AC008753.2, AC008760.2, AC008763.1, AC008764.5, AC008764.6, AC008764.7, AC008825.1,
AC008875.1, AC008877.1, AC008895.1, AC008897.2, AC008897.3, AC008957.3, AC008966.2, AC008982.2, AC008993.3, AC009053.2, AC009061.1, AC009063.3, AC009086.2, AC009093.2, AC009093.4, AC009093.6, AC009097.2, AC009097.4, AC009108.3, AC009118.2, AC009120.4, AC009126.1, AC009133.2, AC009133.4, AC009148.1,
AC009154.2, AC009159.1, AC009163.4, AC009163.6, AC009163.7, AC009262.1, AC009269.5, AC009271.1, AC009292.2, AC009309.1, AC009318.4, AC009403.2, AC009495.3, AC009509.2, AC009522.1, AC009560.1, AC009570.1, AC009656.1, AC009686.1, AC009720.1, AC009806.1, AC009812.1, AC009831.1, AC009950.1, AC009951.5,
AC009961.1, AC009988.1, AC010139.1, AC010145.1, AC010163.1, AC010198.1, AC010205.1, AC010223.1, AC010271.2, AC010280.1, AC010319.3, AC010319.5, AC010320.1, AC010325.2, AC010327.5, AC010333.1, AC010333.3, AC010336.1, AC010336.2, AC010336.3, AC010422.2, AC010487.3, AC010504.1, AC010632.1, AC010654.1,
AC010719.1, AC010729.2, AC010735.2, AC010745.4, AC010761.2, AC010761.5, AC010761.6, AC010768.2, AC010883.1, AC010907.2, AC010913.1, AC010976.1, AC010980.1, AC010982.1, AC010997.3, AC010997.5, AC011005.4, AC011373.1, AC011374.1, AC011445.1, AC011445.2, AC011450.1, AC011455.1, AC011456.1, AC011462.2,
AC011466.1, AC011466.3, AC011468.5, AC011473.1, AC011481.1, AC011491.3, AC011495.3, AC011497.1, AC011498.1, AC011500.3, AC011518.1, AC011586.1, AC011595.2, AC011731.1, AC011753.2, AC011815.1, AC011815.2, AC011995.1, AC012055.1, AC012306.2, AC012307.1, AC012313.5, AC012313.7, AC012313.9, AC012317.1,
AC012358.3, AC012368.1, AC012414.5, AC012442.2, AC012451.1, AC012456.2, AC012485.1, AC012508.2, AC012574.1, AC012615.1, AC012615.4, AC012615.5, AC012645.4, AC012676.3, AC013356.2, AC013356.3, AC013394.1, AC013480.1, AC013549.3, AC013553.4, AC013565.3, AC013726.1, AC013731.1, AC015522.1, AC015563.2,
AC015574.1, AC015631.1, AC015712.1, AC015712.7, AC015726.2, AC015795.1, AC015802.4, AC015802.5, AC015813.1, AC015813.4, AC015819.1, AC015845.2, AC015849.2, AC015871.4, AC015878.2, AC015912.3, AC015936.2, AC015961.1, AC015967.1, AC015987.1, AC016027.1, AC016257.1, AC016383.1, AC016405.2, AC016526.4,
AC016586.1, AC016687.2, AC016700.3, AC016738.1, AC016773.1, AC016831.1, AC016831.5, AC016876.3, AC016933.1, AC016957.2, AC017002.1, AC017083.1, AC017100.1, AC018552.2, AC018553.2, AC018558.1, AC018645.3, AC018653.1, AC018653.3, AC018690.1, AC018697.1, AC018730.1, AC018731.1, AC018761.1, AC018761.2,
AC018761.3, AC018766.1, AC018809.2, AC018814.1, AC018926.2, AC019118.2, AC019131.1, AC019197.1, AC019211.1, AC019254.1, AC019254.2, AC019349.1, AC020558.1, AC020558.2, AC020611.2, AC020612.3, AC020656.1, AC020659.2, AC020765.2, AC020900.1, AC020908.1, AC020910.5, AC020934.2, AC020978.4, AC020978.5,
AC021016.3, AC021146.12, AC021188.1, AC021242.3, AC021549.1, AC021594.2, AC021678.2, AC021713.1, AC021739.5, AC022001.2, AC022001.3, AC022007.1, AC022098.2, AC022098.4, AC022113.1, AC022146.2, AC022154.1, AC022182.1, AC022201.2, AC022364.1, AC022367.1, AC022382.1, AC022400.4, AC022447.5, AC022509.3,
AC022509.4, AC022613.2, AC022726.2, AC022762.2, AC022778.1, AC022784.3, AC022784.6, AC022916.1, AC022960.2, AC022966.1, AC023034.2, AC023051.1, AC023300.1, AC023302.1, AC023310.4, AC023347.1, AC023389.1, AC023509.3, AC023632.6, AC023790.2, AC023830.2, AC023983.1, AC024060.1, AC024075.3, AC024267.6,
AC024361.3, AC024575.1, AC024610.2, AC024651.2, AC024909.1, AC025031.3, AC025031.4, AC025048.1, AC025162.1, AC025162.2, AC025165.5, AC025176.1, AC025244.1, AC025257.1, AC025259.1, AC025262.1, AC025280.1, AC025283.2, AC025287.2, AC025287.3, AC025370.1, AC025437.4, AC025437.5, AC025442.1, AC025576.2,
AC025580.3, AC025754.1, AC025766.1, AC026124.2, AC026191.1, AC026202.1, AC026202.2, AC026202.3, AC026333.3, AC026401.1, AC026458.2, AC026470.2, AC026471.1, AC026471.4, AC026471.5, AC026691.1, AC026770.1, AC026785.3, AC026803.2, AC027031.2, AC027088.2, AC027277.2, AC027279.2, AC027287.2, AC027307.1,
AC027307.3, AC027373.1, AC027514.1, AC027644.3, AC027682.6, AC027796.1, AC027801.1, AC027801.3, AC034102.3, AC034102.6, AC034154.1, AC034187.1, AC036176.3, AC040914.1, AC040934.1, AC040936.1, AC044849.1, AC048341.2, AC048387.1, AC051619.4, AC051619.6, AC051619.7, AC051619.8, AC051649.1, AC053503.5,
AC055811.3, AC058791.1, AC061961.1, AC062015.1, AC063962.1, AC063976.1, AC063979.2, AC064799.2, AC064801.1, AC064807.3, AC064836.3, AC067750.1, AC067751.1, AC067817.1, AC067930.1, AC067930.3, AC067960.1, AC068025.1, AC068051.1, AC068196.1, AC068205.1, AC068205.2, AC068234.3, AC068389.2, AC068418.1,
AC068473.5, AC068580.1, AC068724.1, AC068790.3, AC068790.6, AC068831.6, AC069079.1, AC069148.1, AC069185.1, AC069209.1, AC069213.1, AC069234.4, AC069287.3, AC073046.1, AC073052.2, AC073133.1, AC073263.1, AC073263.2, AC073283.2, AC073314.1, AC073389.1, AC073486.1, AC073508.3, AC073525.1, AC073655.1,
AC073842.1, AC073842.2, AC073896.4, AC073957.1, AC073957.2, AC074011.1, AC074029.3, AC074032.1, AC074044.1, AC074050.2, AC074050.3, AC074135.1, AC074138.1, AC074194.1, AC074212.1, AC074286.1, AC074389.3, AC078777.1, AC078802.1, AC078846.1, AC078850.2, AC078852.2, AC078880.4, AC078883.2, AC078909.1,
AC078929.1, AC079070.1, AC079305.1, AC079305.3, AC079313.2, AC079336.1, AC079336.4, AC079414.3, AC079447.1, AC079584.1, AC079610.1, AC079760.1, AC079766.1, AC079790.1, AC079801.1, AC079834.2, AC079942.1, AC079949.1, AC079949.2, AC080013.5, AC080075.1, AC080078.1, AC080188.1, AC082651.4, AC083801.2,
AC083809.1, AC083843.2, AC083880.1, AC083900.1, AC084018.1, AC084018.2, AC084036.1, AC084082.1, AC084116.1, AC084125.1, AC084211.1, AC084781.1, AC084809.1, AC084864.1, AC084871.1, AC084876.1, AC084879.2, AC087164.1, AC087190.2, AC087222.1, AC087239.1, AC087257.1, AC087273.1, AC087276.2, AC087280.2,
AC087289.1, AC087289.2, AC087289.5, AC087362.1, AC087362.2, AC087388.1, AC087392.5, AC087521.1, AC087521.3, AC087623.1, AC087623.2, AC087627.1, AC087672.1, AC087749.2, AC087752.3, AC087893.2, AC089999.2, AC090044.1, AC090115.1, AC090116.1, AC090286.1, AC090340.1, AC090360.1, AC090409.1, AC090409.2,
AC090506.1, AC090527.3, AC090559.2, AC090587.2, AC090589.2, AC090607.5, AC090617.1, AC090630.1, AC090692.1, AC090774.2, AC090791.1, AC090826.2, AC090844.2, AC090907.1, AC090912.1, AC090948.2, AC090970.1, AC090970.2, AC091045.1, AC091062.1, AC091133.1, AC091133.3, AC091182.2, AC091212.1, AC091271.1,
AC091489.1, AC091544.5, AC091564.2, AC091564.6, AC091729.2, AC091891.1, AC091965.1, AC092112.1, AC092117.1, AC092119.2, AC092119.3, AC092120.1, AC092143.2, AC092155.1, AC092162.2, AC092171.4, AC092265.1, AC092279.1, AC092295.1, AC092336.1, AC092422.1, AC092431.1, AC092436.3, AC092468.1, AC092484.1,
AC092567.1, AC092620.2, AC092634.4, AC092675.2, AC092720.1, AC092745.1, AC092746.1, AC092747.1, AC092807.1, AC092807.3, AC092810.3, AC092813.2, AC092920.1, AC092944.1, AC092953.2, AC093074.1, AC093152.1, AC093206.1, AC093248.1, AC093249.2, AC093283.1, AC093424.1, AC093484.2, AC093503.1, AC093503.2,
AC093512.1, AC093523.1, AC093620.1, AC093627.3, AC093677.2, AC093702.1, AC093732.1, AC093752.2, AC093766.1, AC093904.1, AC095057.2, AC096536.2, AC096577.1, AC096649.1, AC096745.2, AC096920.1, AC097358.2, AC097372.1, AC097532.2, AC097639.1, AC098484.2, AC098614.1, AC098820.3, AC098850.2, AC098934.4,
AC099066.1, AC099314.1, AC099343.2, AC099508.1, AC099509.2, AC099518.6, AC099524.1, AC099681.2, AC099684.3, AC099786.1, AC099794.1, AC099811.1, AC099811.5, AC100778.2, AC100778.3, AC100781.1, AC100791.3, AC100793.2, AC100801.1, AC100830.2, AC100835.1, AC100863.1, AC102945.1, AC103563.2, AC103591.3,
AC103702.1, AC103719.1, AC103724.3, AC103740.2, AC103876.1, AC103925.1, AC103952.1, AC103996.2, AC104123.1, AC104170.2, AC104187.1, AC104260.1, AC104389.2, AC104389.5, AC104472.1, AC104506.1, AC104532.2, AC104534.1, AC104564.2, AC104564.3, AC104564.4, AC104623.1, AC104640.1, AC104662.2, AC104695.4,
AC104777.1, AC104794.3, AC104985.2, AC105105.2, AC105137.2, AC105206.1, AC105219.2, AC105227.1, AC105265.4, AC105398.1, AC105450.1, AC105935.1, AC106028.2, AC106028.4, AC106028.5, AC106052.1, AC106739.1, AC106789.1, AC106795.3, AC106820.4, AC106873.1, AC106874.1, AC107074.1, AC107241.1, AC107294.1,
AC107976.1, AC107980.1, AC108002.1, AC108025.1, AC108134.2, AC108134.3, AC108136.1, AC108142.1, AC108462.1, AC108673.2, AC108673.3, AC108693.2, AC108727.2, AC108868.2, AC109322.1, AC109462.1, AC110285.5, AC110285.6, AC110716.1, AC110760.1, AC110769.2, AC111170.2, AC111182.1, AC112219.1, AC112219.2,
AC112220.2, AC112236.2, AC112484.1, AC112721.2, AC112907.1, AC112907.3, AC113189.1, AC113331.1, AC113615.1, AC114271.1, AC114488.3, AC114489.1, AC114730.1, AC114776.1, AC114803.1, AC114814.1, AC114956.1, AC114956.3, AC115102.1, AC115618.1, AC115989.1, AC116021.1, AC116025.2, AC116036.2, AC116096.1,
AC116312.1, AC116348.1, AC116351.2, AC116366.1, AC116913.1, AC117383.1, AC117394.2, AC117500.3, AC118344.1, AC118553.1, AC118754.2, AC118755.2, AC119427.1, AC119677.1, AC120024.1, AC120114.2, AC120498.9, AC121320.1, AC121338.1, AC121338.2, AC121757.1, AC121761.2, AC122719.2, AC123595.2, AC123768.2,
AC123912.1, AC123912.2, AC124067.1, AC124067.4, AC124254.2, AC124276.1, AC124301.1, AC124944.1, AC125494.1, AC125494.3, AC125603.1, AC125603.3, AC125613.1, AC126175.2, AC126365.1, AC126696.1, AC126755.3, AC126763.1, AC127002.2, AC127024.2, AC127024.3, AC127029.2, AC127496.4, AC127496.5, AC127522.1,
AC127537.1, AC128687.2, AC128709.1, AC128709.3, AC129492.2, AC130324.2, AC130343.2, AC130650.2, AC130895.1, AC131159.1, AC131159.2, AC131210.1, AC131212.1, AC131235.3, AC131254.2, AC131934.1, AC131971.1, AC132872.1, AC132872.2, AC132872.3, AC132938.1, AC133485.2, AC133550.3, AC133552.5, AC133919.2,
AC134043.2, AC134312.1, AC134312.6, AC134349.1, AC134682.1, AC134772.1, AC135048.2, AC135048.3, AC135050.4, AC135050.5, AC135166.1, AC135178.4, AC135279.4, AC135507.1, AC135782.3, AC136475.3, AC136475.5, AC136475.7, AC136628.1, AC137590.2, AC137630.3, AC137834.2, AC137894.1, AC137936.1, AC138393.3,
AC138466.1, AC138512.1, AC138932.2, AC138932.5, AC138956.2, AC139149.1, AC139493.2, AC139530.1, AC139887.1, AC140725.1, AC142472.1, AC144450.1, AC144836.1, AC145124.1, AC145207.7, AC145285.3, AC145285.6, AC145423.2, AC147067.1, AC147067.2, AC147651.3, AC211433.2, AC211476.2, AC231533.1, AC233266.2,
AC233280.1, AC233702.5, AC233728.1, AC233992.1, AC233992.3, AC239799.1, AC239868.3, AC242426.2, AC242426.3, AC242842.1, AC243547.2, AC243571.2, AC243585.2, AC243829.1, AC243960.1, AC243960.3, AC243965.2, AC244035.2, AC244090.3, AC244100.2, AC244197.2, AC244453.2, AC244517.9, AC245014.1, AC245014.3,
AC245052.1, AC245060.6, AC245140.2, AC245884.8, AC246785.3, AC254629.1, AC254633.1, ACAA1, ACAA2, ACACA, ACACB, ACAD10, ACAD11, ACAD8, ACAD9, ACADL, ACADM, ACADS, ACADSB, ACADVL, ACAP2, ACAP3, ACAT1, ACAT2, ACBD3,
ACBD4, ACBD5, ACBD7, ACCS, ACD, ACE, ACE2, ACER1, ACER2, ACER3, ACHE, ACIN1, ACKR2, ACKR3, ACLY, ACNATP, ACO1, ACO2, ACOT11, ACOT12, ACOT13, ACOT2, ACOT6, ACOT7, ACOT8,
ACOT9, ACOX1, ACOX2, ACOX3, ACOXL, ACP1, ACP2, ACP3, ACP5, ACP6, ACRBP, ACRV1, ACSBG1, ACSF2, ACSF3, ACSL1, ACSL3, ACSL4, ACSL6, ACSM1, ACSM3, ACSS1, ACSS2, ACSS3, ACTA1,
ACTB, ACTC1, ACTG1, ACTG1P22, ACTG1P25, ACTL6A, ACTL6B, ACTL8, ACTMAP, ACTN1, ACTN1-DT, ACTN3, ACTN4, ACTR10, ACTR1A, ACTR1B, ACTR2, ACTR3, ACTR3B, ACTR3C, ACTR5, ACTR6, ACTR8, ACTRT3, ACVR1,
ACVR1B, ACVR1C, ACVR2A, ACVR2B, ACVR2B-AS1, ACVRL1, ACY1, ACY3, ACYP1, ACYP2, AD000671.3, ADA, ADA2, ADAM10, ADAM11, ADAM12, ADAM15, ADAM17, ADAM19, ADAM22, ADAM23, ADAM28, ADAM29, ADAM32, ADAM33,
ADAM9, ADAMTS1, ADAMTS10, ADAMTS14, ADAMTS15, ADAMTS17, ADAMTS18, ADAMTS19, ADAMTS3, ADAMTS4, ADAMTS6, ADAMTS7, ADAMTS7P3, ADAMTS7P4, ADAMTS9, ADAMTS9-AS1, ADAMTSL1, ADAMTSL2, ADAMTSL3, ADAMTSL4, ADAMTSL5, ADAP1, ADAP2, ADAR, ADARB1,
ADAT1, ADAT2, ADAT3, ADCK1, ADCK2, ADCK5, ADCY3, ADCY4, ADCY6, ADCY6-DT, ADCY7, ADCY8, ADCY9, ADCYAP1, ADD1, ADD2, ADD3, ADD3-AS1, ADGB, ADGB-DT, ADGRA1, ADGRA2, ADGRA3, ADGRB2, ADGRB3,
ADGRD1, ADGRE2, ADGRE3, ADGRE5, ADGRF3, ADGRF4, ADGRF5, ADGRG1, ADGRG3, ADGRG6, ADGRG7, ADGRL1, ADGRL1-AS1, ADGRL2, ADGRL3, ADGRV1, ADH5, ADHFE1, ADI1, ADIG, ADIPOQ, ADIPOR1, ADIPOR2, ADIRF, ADISSP,
ADK, ADM, ADM2, ADNP, ADNP-AS1, ADNP2, ADO, ADORA1, ADORA2A, ADORA2A-AS1, ADPGK, ADPGK-AS1, ADPRH, ADPRHL1, ADPRM, ADPRS, ADRA1A, ADRA1D, ADRA2A, ADRA2B, ADRA2C, ADRB1, ADRM1, ADSL, ADSS1,
ADSS2, ADTRP, AEBP1, AEBP2, AEN, AF111167.1, AF127936.1, AF129075.2, AF129408.1, AF131216.4, AF181450.1, AF186192.1, AF213884.3, AF233439.2, AF241728.1, AF287957.1, AFAP1, AFAP1-AS1, AFAP1L1, AFAP1L2, AFDN, AFF1, AFF3, AFF4, AFF4-DT,
AFG1L, AFG2A, AFG2B, AFG3L1P, AFG3L2, AFMID, AFP, AFTPH, AGA, AGAP1, AGAP2, AGAP2-AS1, AGAP3, AGAP6, AGBL2, AGBL3, AGBL4, AGBL4-AS1, AGBL5, AGBL5-AS1, AGFG1, AGFG2, AGGF1, AGK, AGK-DT,
AGL, AGMAT, AGO1, AGO2, AGO3, AGO4, AGPAT1, AGPAT2, AGPAT3, AGPAT4, AGPAT4-IT1, AGPAT5, AGPS, AGPS-DT, AGR2, AGRN, AGT, AGTPBP1, AGTRAP, AGXT, AHCTF1, AHCY, AHCYL1, AHCYL2, AHCYP2,
AHDC1, AHI1, AHI1-DT, AHNAK, AHNAK2, AHRR, AHSA1, AHSA2P, AIDA, AIF1, AIF1L, AIFM1, AIFM2, AIG1, AIM2, AIMP1, AIMP2, AIP, AIPL1, AIRE, AIRIM, AJ003147.1, AJ003147.2, AJ009632.1, AJM1,
AJUBA, AK1, AK2, AK3, AK4, AK5, AK6, AK7, AK8, AK9, AKAIN1, AKAP1, AKAP1-DT, AKAP10, AKAP11, AKAP13, AKAP17A, AKAP19, AKAP2, AKAP3, AKAP5, AKAP6, AKAP7, AKAP8, AKAP8L,
AKAP9, AKIP1, AKIRIN1, AKIRIN2, AKNA, AKNAD1, AKR1A1, AKR1B1, AKR1B15, AKR1C1, AKR1C2, AKR1D1, AKR1E2, AKR7A2, AKT1, AKT1S1, AKT2, AKT3, AKTIP, AL008635.1, AL008718.2, AL008721.2, AL008726.1, AL008729.2, AL009181.1,
AL020996.1, AL020996.3, AL020997.2, AL021393.1, AL021408.1, AL021578.1, AL021707.3, AL021707.5, AL021878.2, AL021920.1, AL022157.1, AL022315.1, AL022318.1, AL022323.2, AL022724.2, AL023284.4, AL023581.2, AL023693.1, AL023803.3, AL023806.1, AL023881.1, AL024474.2, AL031123.2, AL031186.1, AL031428.1,
AL031432.3, AL031600.2, AL031665.2, AL031687.1, AL031710.2, AL031733.2, AL031772.1, AL031848.1, AL031848.2, AL033504.1, AL033528.2, AL034397.2, AL034428.1, AL034548.1, AL035250.1, AL035250.2, AL035404.2, AL035420.3, AL035425.2, AL035427.1, AL035658.1, AL035691.1, AL035701.1, AL049539.1, AL049541.1,
AL049552.1, AL049569.1, AL049597.2, AL049780.2, AL049796.1, AL049812.2, AL049840.4, AL049840.5, AL050338.1, AL050343.2, AL050403.2, AL078605.1, AL080276.2, AL080317.1, AL109614.1, AL109811.4, AL109837.2, AL109945.1, AL109954.2, AL109976.1, AL110292.1, AL117332.1, AL117335.1, AL118508.2, AL118522.1,
AL118558.3, AL121578.3, AL121580.1, AL121583.1, AL121672.1, AL121761.1, AL121782.1, AL121820.2, AL121845.4, AL121906.1, AL121944.1, AL121987.1, AL121992.2, AL122023.1, AL122125.1, AL132642.1, AL132711.1, AL132712.1, AL132801.1, AL132857.1, AL133232.1, AL133297.1, AL133343.1, AL133346.1, AL133372.2,
AL133396.2, AL133467.2, AL133481.3, AL133520.1, AL133551.1, AL135787.1, AL135818.2, AL135905.1, AL135936.1, AL136115.1, AL136131.2, AL136131.3, AL136141.1, AL136172.1, AL136301.1, AL136309.4, AL136361.1, AL136376.1, AL136982.7, AL137009.1, AL137024.1, AL137027.1, AL137060.3, AL137078.1, AL137230.1,
AL137784.2, AL137796.1, AL137798.1, AL137802.2, AL137856.1, AL138733.2, AL138760.1, AL138762.1, AL138767.1, AL138820.1, AL138831.1, AL138831.2, AL138885.2, AL138895.1, AL138916.2, AL138963.1, AL138966.2, AL138995.1, AL139035.1, AL139099.4, AL139120.1, AL139246.5, AL139286.2, AL139288.1, AL139317.3,
AL139350.1, AL139383.1, AL139384.2, AL139412.1, AL139424.1, AL139807.1, AL157371.1, AL157392.4, AL157392.5, AL157400.5, AL157813.1, AL157888.1, AL157904.1, AL157944.1, AL158071.4, AL158151.3, AL158152.2, AL158211.3, AL158801.3, AL158817.1, AL158834.2, AL158835.2, AL158847.1, AL160006.1, AL160291.1,
AL160313.1, AL160408.2, AL160411.1, AL161421.1, AL161668.1, AL161669.3, AL161729.1, AL161729.2, AL161756.1, AL161757.3, AL161772.1, AL161785.2, AL161785.3, AL161937.1, AL162171.1, AL162231.2, AL162258.2, AL162274.1, AL162311.3, AL162386.2, AL162390.1, AL162400.1, AL162412.1, AL162497.1, AL162591.2,
AL162595.2, AL162713.1, AL162724.1, AL162726.1, AL163953.1, AL353593.1, AL353608.1, AL353622.2, AL353699.1, AL353708.1, AL353708.3, AL353732.1, AL353747.2, AL353771.1, AL353801.3, AL353803.2, AL353803.4, AL354707.1, AL354811.1, AL354813.1, AL354824.1, AL354872.2, AL354892.1, AL354892.3, AL354893.2,
AL354919.1, AL354919.2, AL354984.2, AL355001.2, AL355075.4, AL355297.2, AL355303.1, AL355312.2, AL355472.2, AL355482.1, AL355490.2, AL355803.1, AL355810.1, AL355994.3, AL356017.1, AL356019.1, AL356218.1, AL356309.1, AL356310.1, AL356414.1, AL356441.1, AL356488.2, AL356652.1, AL356859.1, AL357033.1,
AL357033.3, AL357078.1, AL357127.1, AL357140.2, AL357314.1, AL357500.1, AL357514.1, AL357558.1, AL358115.1, AL358472.4, AL358473.1, AL358613.2, AL358790.1, AL358933.1, AL359182.1, AL359232.1, AL359258.2, AL359317.1, AL359378.1, AL359397.1, AL359532.1, AL359636.1, AL359710.1, AL359711.2, AL359764.1,
AL359878.1, AL359880.1, AL359881.3, AL359921.2, AL360012.1, AL360091.2, AL360182.2, AL360268.1, AL360270.3, AL365181.3, AL365181.4, AL365295.1, AL365356.3, AL365436.2, AL389889.1, AL390066.1, AL390254.1, AL390294.1, AL390719.2, AL390816.1, AL390816.2, AL390856.1, AL390866.1, AL391069.3, AL391262.1,
AL391335.1, AL391834.1, AL391863.1, AL392046.1, AL392086.1, AL392089.1, AL392172.1, AL442067.1, AL442128.2, AL445193.2, AL445248.1, AL445307.1, AL445490.1, AL445623.1, AL445645.1, AL445685.1, AL449266.1, AL449423.1, AL450344.3, AL450468.2, AL450992.1, AL451069.2, AL451085.1, AL451137.2, AL512274.1,
AL512288.1, AL512357.1, AL512380.1, AL512380.2, AL512444.1, AL512488.1, AL512506.1, AL512598.1, AL512604.3, AL512625.2, AL513165.1, AL513211.1, AL513314.1, AL513320.1, AL513324.1, AL513412.1, AL583722.1, AL583722.2, AL583722.3, AL583805.2, AL589739.1, AL589843.1, AL589923.1, AL589990.1, AL590133.1,
AL590385.1, AL590408.1, AL590483.2, AL590644.1, AL590666.1, AL590666.3, AL590714.1, AL590787.1, AL590867.1, AL591686.1, AL591845.1, AL591848.3, AL591926.5, AL592071.1, AL592164.1, AL592166.1, AL592295.4, AL592301.1, AL592430.2, AL592431.2, AL592494.2, AL596087.3, AL596094.1, AL603832.1, AL606468.1,
AL606519.1, AL606537.1, AL627171.1, AL627230.4, AL645465.1, AL645608.1, AL645608.8, AL645924.1, AL645939.4, AL645941.1, AL645941.3, AL662791.1, AL662844.4, AL662884.1, AL663074.1, AL669970.2, AL671710.1, AL672277.1, AL683813.1, AL691403.2, AL691420.1, AL691432.2, AL691482.3, AL731577.1, AL731577.2,
AL732314.6, AL807752.2, ALAD, ALAS1, ALCAM, ALDH16A1, ALDH18A1, ALDH1A1, ALDH1A2, ALDH1A3, ALDH1A3-AS1, ALDH1B1, ALDH1L1, ALDH1L2, ALDH2, ALDH3A1, ALDH3A2, ALDH3B1, ALDH3B2, ALDH4A1, ALDH5A1, ALDH6A1, ALDH7A1, ALDH8A1, ALDH9A1,
ALDOA, ALDOC, ALG1, ALG10, ALG10B, ALG11, ALG12, ALG13, ALG14, ALG1L10P, ALG1L1P, ALG1L2, ALG1L5P, ALG1L9P, ALG2, ALG3, ALG5, ALG6, ALG8, ALG9, ALK, ALKAL2, ALKBH1, ALKBH2, ALKBH3,
ALKBH3-AS1, ALKBH4, ALKBH5, ALKBH6, ALKBH7, ALKBH8, ALLC, ALMS1, ALOX12B, ALOX15, ALOX5, ALOX5AP, ALOXE3, ALPK1, ALPK3, ALPL, ALS2, ALS2CL, ALX3, ALX4, ALYREF, AMACR, AMBP, AMBRA1, AMD1,
AMDHD1, AMDHD2, AMER1, AMER3, AMFR, AMHR2, AMIGO1, AMIGO2, AMIGO3, AMMECR1, AMMECR1L, AMN1, AMN1-AS1, AMOT, AMOTL1, AMOTL2, AMPD1, AMPD2, AMPD3, AMPH, AMZ1, AMZ2, AMZ2P1, ANAPC1, ANAPC10,
ANAPC11, ANAPC13, ANAPC15, ANAPC16, ANAPC2, ANAPC4, ANAPC5, ANAPC7, ANG, ANGEL1, ANGEL2, ANGPT1, ANGPTL2, ANGPTL4, ANGPTL6, ANGPTL7, ANK1, ANK2, ANK3, ANKAR, ANKDD1A, ANKDD1B, ANKEF1, ANKFN1, ANKFY1,
ANKH, ANKHD1, ANKHD1-DT, ANKHD1-EIF4EBP3, ANKIB1, ANKK1, ANKLE2, ANKMY1, ANKMY2, ANKRA2, ANKRD1, ANKRD10, ANKRD11, ANKRD11-AS2, ANKRD11-AS3, ANKRD12, ANKRD13A, ANKRD13B, ANKRD13C, ANKRD13C-DT, ANKRD13D, ANKRD16, ANKRD17, ANKRD17-DT, ANKRD18B,
ANKRD19P, ANKRD2, ANKRD20A11P, ANKRD20A18P, ANKRD20A3P, ANKRD20A5P, ANKRD22, ANKRD23, ANKRD24, ANKRD26, ANKRD26P4, ANKRD27, ANKRD28, ANKRD29, ANKRD31, ANKRD33B, ANKRD33BP1, ANKRD34A, ANKRD34C-AS1, ANKRD35, ANKRD36, ANKRD36B, ANKRD36BP2, ANKRD36C, ANKRD37,
ANKRD39, ANKRD40, ANKRD40CL, ANKRD42, ANKRD42-DT, ANKRD44, ANKRD45, ANKRD46, ANKRD49, ANKRD50, ANKRD52, ANKRD53, ANKRD54, ANKRD55-AS1, ANKRD6, ANKRD60, ANKRD62, ANKRD63, ANKRD65, ANKRD9, ANKS1A, ANKS1B, ANKS3, ANKS6, ANKUB1,
ANKZF1, ANLN, ANO1, ANO10, ANO2, ANO3, ANO4, ANO6, ANO7, ANO8, ANO9, ANP32A, ANP32B, ANP32E, ANPEP, ANTKMT, ANTXR1, ANTXR2, ANTXRL, ANXA1, ANXA11, ANXA2, ANXA2R, ANXA2R-AS1, ANXA3,
ANXA4, ANXA5, ANXA6, ANXA7, ANXA8L1, ANXA9, AOC4P, AOPEP, AOX1, AOX2P, AP000347.2, AP000350.5, AP000474.1, AP000547.3, AP000640.1, AP000692.2, AP000757.2, AP000769.2, AP000777.2, AP000781.1, AP000821.1, AP000842.1, AP000864.1, AP000892.1, AP000894.4,
AP000911.1, AP000915.2, AP000936.1, AP000944.1, AP001005.3, AP001020.3, AP001021.3, AP001025.1, AP001046.1, AP001062.2, AP001099.1, AP001107.2, AP001107.3, AP001107.5, AP001160.2, AP001160.3, AP001172.2, AP001178.1, AP001178.2, AP001180.2, AP001180.4, AP001189.5, AP001198.2, AP001267.1, AP001267.2,
AP001267.4, AP001269.4, AP001363.2, AP001372.1, AP001412.1, AP001432.1, AP001437.1, AP001453.1, AP001453.2, AP001469.1, AP001469.2, AP001496.1, AP001619.1, AP001893.1, AP001893.3, AP001922.6, AP001972.4, AP002433.1, AP002478.2, AP002761.4, AP002770.1, AP002807.1, AP002815.1, AP002856.1, AP003027.1,
AP003031.1, AP003059.1, AP003064.1, AP003068.1, AP003068.3, AP003071.1, AP003100.1, AP003119.1, AP003119.3, AP003306.1, AP003306.2, AP003392.4, AP003419.2, AP003419.3, AP003486.1, AP003498.1, AP003501.1, AP003555.2, AP003559.1, AP004550.1, AP004609.3, AP005136.3, AP005137.2, AP005202.1, AP005262.2,
AP005264.1, AP005264.4, AP005271.1, AP005329.2, AP005329.3, AP005432.1, AP005432.2, AP005482.2, AP005899.1, AP006287.2, AP006621.1, AP006621.4, AP1AR, AP1B1, AP1G1, AP1G2, AP1M1, AP1M2, AP1S1, AP1S2, AP1S3, AP2A1, AP2A2, AP2B1, AP2M1,
AP2S1, AP3B1, AP3B2, AP3D1, AP3M1, AP3M2, AP3S1, AP3S2, AP4B1, AP4E1, AP4M1, AP4S1, AP5B1, AP5M1, AP5S1, AP5Z1, APAF1, APBA1, APBA2, APBA3, APBB1, APBB2, APBB3, APC, APC2,
APCDD1, APEH, APEX1, APEX2, APH1A, APH1B, API5, APIP, APLF, APLN, APLNR, APLP1, APLP2, APMAP, APOA2, APOBEC3B, APOBEC3C, APOBEC3D, APOBEC3F, APOBEC3G, APOBEC3H, APOBR, APOC1, APOC3, APOE,
APOL1, APOL2, APOL4, APOL6, APOLD1, APOM, APOO, APOOL, APP, APP-DT, APPBP2, APPL1, APPL2, APRT, APTR, APTX, AQP1, AQP10, AQP11, AQP3, AQP4, AQP4-AS1, AQP5, AQP5-AS1, AQP6,
AQP7, AQP8, AQR, AR, ARAF, ARAP1, ARAP2, ARAP2-AS1, ARAP3, ARB2A, ARC, ARCN1, AREG, AREL1, ARF1, ARF3, ARF4, ARF5, ARF6, ARFGAP1, ARFGAP2, ARFGAP3, ARFGEF1, ARFGEF1-DT, ARFGEF2,
ARFGEF3, ARFIP1, ARFIP2, ARFRP1, ARG2, ARGLU1, ARHGAP1, ARHGAP10, ARHGAP11A, ARHGAP11B-DT, ARHGAP12, ARHGAP15, ARHGAP17, ARHGAP18, ARHGAP20, ARHGAP21, ARHGAP22, ARHGAP23, ARHGAP24, ARHGAP25, ARHGAP26, ARHGAP27, ARHGAP28, ARHGAP29, ARHGAP29-AS1,
ARHGAP30, ARHGAP31, ARHGAP31-AS1, ARHGAP32, ARHGAP33, ARHGAP35, ARHGAP4, ARHGAP40, ARHGAP42, ARHGAP42-AS1, ARHGAP44, ARHGAP45, ARHGAP5, ARHGAP6, ARHGAP8, ARHGAP9, ARHGDIA, ARHGDIB, ARHGDIG, ARHGEF1, ARHGEF10, ARHGEF10L, ARHGEF11, ARHGEF12, ARHGEF15,
ARHGEF16, ARHGEF17, ARHGEF17-AS1, ARHGEF18, ARHGEF19, ARHGEF2, ARHGEF2-AS2, ARHGEF25, ARHGEF26, ARHGEF26-AS1, ARHGEF28, ARHGEF3, ARHGEF37, ARHGEF38, ARHGEF39, ARHGEF4, ARHGEF4-AS1, ARHGEF40, ARHGEF6, ARHGEF7, ARHGEF7-AS2, ARHGEF9, ARID1A, ARID1B, ARID2,
ARID3A, ARID3B, ARID3C, ARID4A, ARID4B, ARID5A, ARID5B, ARIH1, ARIH2, ARIH2OS, ARK2C, ARK2N, ARL1, ARL11, ARL13B, ARL14EP, ARL14EPL, ARL15, ARL16, ARL17A, ARL17B, ARL2, ARL2-SNX15, ARL2BP, ARL3,
ARL4A, ARL4C, ARL4D, ARL5A, ARL5B, ARL5C, ARL6, ARL6IP1, ARL6IP4, ARL6IP5, ARL6IP6, ARL8A, ARL8B, ARMC1, ARMC10, ARMC12, ARMC2, ARMC3, ARMC5, ARMC6, ARMC7, ARMC8, ARMC9, ARMCX1, ARMCX2,
ARMCX4, ARMCX5, ARMCX5-GPRASP2, ARMCX6, ARMH1, ARMH2, ARMH3, ARMH4, ARNT, ARNT2, ARNT2-DT, ARPC1A, ARPC1B, ARPC2, ARPC3, ARPC4, ARPC4-TTLL3, ARPC5, ARPC5L, ARPIN, ARPIN-AP3S2, ARPP19, ARPP21, ARRB1, ARRB2,
ARRDC1, ARRDC1-AS1, ARRDC2, ARRDC3, ARRDC3-AS1, ARRDC4, ARSA, ARSB, ARSD, ARSF, ARSG, ARSI, ARSJ, ARSK, ARSL, ART1, ART3, ART4, ART5, ARTN, ARV1, ARVCF, ASAH1, ASAH2B, ASAP1
